Organism: Homo sapiens
Source: GeneSigDB
Tissue: Stem Cell
Study organism: Human
Platform: Custom cDNA Array
Source paper: PMID 18451145, Table1b1

Genes (10):
CCNA2, CCNB1, CDC20, CDKN3, CENPF, CKS2, KIF2C, KIFC1, KNL1, SPAG5

Signature: StemCell_Kumamoto08_10genes_DownRegulated
Table 1b. Nutlin-3a–induced p53-responsive genes in NHF-hTERT cells that are down-regulated
